Gene list: hsa-miR-4793-5p
Species: Homo sapiens
Database: Harmonizome dataset TargetScan Predicted Nonconserved microRNA Targets
Link: http://www.targetscan.org/cgi-bin/targetscan/vert_70/targetscan.cgi?mirg=hsa-miR-4793-5p
Set type: microRNA
Association: target gene-microRNA associations predicted using nonconserved miRNA seed sequences
Measurement: association by computational motif search

Genes (470):
UBE3D, USP29, NDFIP1, DISC1, APPBP2, CHM, TLR2, MR1, PDCD11, BRCA2, PGRMC1, HYDIN, HLA-DRB3, HLA-DRB1, JRKL, ALDH2, RNF135, FERMT3, IL22RA2, CUTC, BTBD10, SLC2A14, H3-5, LOC100505549, ANGPTL7,
TNFSF10, ARHGAP11A, UCHL5, AOPEP, ODAPH, HIBADH, BET1L, KRTAP6-3, ST6GALNAC2, TRIB1, TBC1D9, SLK, ITGAE, TTC31, CEP57, BTAF1, DDHD2, GOSR1, TRAF1, ALDH1A2, POLR3E, ZNF317, SPANXN5, RRP12, AMPH,
ZNF706, MND1, ASTN2, DRP2, HAS1, SEC22C, RBM41, NCKIPSD, THNSL1, GRAMD2B, CD247, BCCIP, CERKL, TFAM, CCDC152, TAP2, PKD1L1, CLEC5A, ELOA, UTP14C, IL36R, ADRA1A, ABL2, RRAS2, PRR5L,
LIX1, TYK2, ATP2C1, C10orf67, TACR1, SPANXN1, AQP11, ZNF658, MYNN, UGT1A3, UGT1A7, C9orf78, UGT1A6, UGT1A5, UGT1A4, UGT1A9, UGT1A8, CD207, UGT1A10, ANKH, ENPP6, UGT1A1, DOLPP1, SFRP4, IMPG2,
SFT2D2, TAP1, ZNF331, MTCL1, SACM1L, SCLY, RPL32, SPECC1L, NFKBIL1, NEK2, NCF2, ARHGAP36, AFDN, B3GNT2, ZNF821, PLCXD1, ZSWIM2, ZFYVE1, ADH6, SLC35D2, SNRNP40, INIP, SCARA3, OSGEP, GPX8,
CTSB, CRISPLD2, GPR61, BCDIN3D, PPM1F, PBLD, CT45A5, SATB2, HS6ST2, CD53, LYPLA1, GAD2, SP6, ADAMTS6, EPO, SERP1, GOLGA7B, KIF26A, INPP5D, CCNY, RASD2, BBS4, HSPE1-MOB4, FZD10, ASB5,
BTNL9, CENPO, HDAC9, POLR2D, KANSL1, ZC3H15, LNX2, MOB4, ARHGAP40, SLC38A3, PEDS1, FANCA, MGMT, WDR11, ZC3H14, AWAT2, SYNPO2, SIGLEC10, CCDC97, ARHGAP26, CALM1, EOLA1, SLC25A26, ZDHHC22, GFOD1,
BTLA, MCHR1, CDK20, PROS1, IP6K3, HSD11B1, ARCN1, SLC67A2, KIF20B, PRMT3, ENC1, IKBKG, KRT80, NUP210, GEMIN7, TBC1D21, C6, TFE3, ROR1, BBS12, STYXL2, RECQL5, CCNT2, DESI1, GTF3C5,
STK26, AK1, EIF1AD, STK3, FRZB, KCNJ12, ZNF48, PCTP, SFTPA1, CHCHD7, GINS2, SFTPA2, DSE, TMTC3, ZNF557, GARIN6, ACADS, MROH8, MUC15, FPR3, FAM43B, ARMC8, ENTPD1, TCF12, B4GALT1,
CCT6A, MRS2, BAG4, CEACAM6, EIF4ENIF1, TRARG1, TNFRSF1B, LCE3E, POP4, CCND2, S1PR5, MBNL3, ZNF415, CRY2, CREB3L2, CDCP1, LSAMP, GCSAML, MAP3K1, ACP6, GANAB, NUFIP1, KBTBD4, LAMP3, MC2R,
F11R, LIME1, TDP2, SUMO4, RAD17, SKIDA1, RAX, LDLR, IL13RA1, PPFIBP1, NYAP1, ERCC4, MRPL13, TGIF1, MRPL4, OSM, IFI44L, GP1BA, KATNAL2, C3orf18, SCAI, TMEM186, RASL11B, CAPN7, LARGE1,
PTCD3, TET2, GTF2E1, TSFM, PPP6C, MPPED2, TMEM217, OXGR1, RIPOR2, ARID1B, GLCE, NKX3-1, SACS, PIWIL3, TM4SF1, STMN2, GRAP, PPM1A, ATP12A, UBXN2B, MAP7D3, SOX12, IFRD2, TREM1, ADAMTSL1,
NR2E1, SPACA4, WDR3, SKA1, TMEM130, CYP20A1, SPAG9, CDCA8, DENND6A, KLK2, PSMA8, KRT74, C8A, TMEM202, ZBTB7A, REPS2, GNA13, RINL, B3GALNT1, ENTREP2, CALHM5, RXRG, BASP1, PAPLN, TTC19,
MED12L, ZNF561-AS1, STK17B, CCNL2, SNCAIP, APRG1, ST18, BTN2A2, GABRB3, DDX17, UBE2D2, HS3ST1, DNAI4, AIMP1, TRIM29, FRMD4B, MAGI2, EPN3, ERCC6L2, MROH9, BCAS1, CYP7B1, CALCRL, OBI1, HSPA4L,
SYDE2, FMN1, ZNF410, MILR1, RHD, DNER, SLC17A4, NIBAN1, ZBTB44, LEPR, CFAP58, NCOR1, EML4, PIP4K2B, PMM2, PHC3, RNF112, EIF5, UBE2A, VAPB, ZNF677, ALDH18A1, CACNG4, MSN, GALNT6,
CASP2, SERINC3, ZKSCAN7, CSF2, KCNA6, ETS2, SFT2D3, IL36G, DUXA, HK2, GPR6, THRB, FBN2, SLC4A1, MRI1, TNRC6C, NRSN2, FKBP7, TMEM156, DOCK9, KIF20A, NUCKS1, SCNN1B, AGPAT5, ITGB1,
TTC7A, BTBD7, SLC36A4, PDPN, CALU, GFER, TBC1D1, C1GALT1, ITSN2, KIDINS220, EEIG1, SAPCD2, MCM9, DHRSX, CD96, ZFR, DCAF10, EGLN1, RNF150, PYGB, FAM114A2, CDH3, NMNAT3, LAMC1, ORAI3,
KCNJ5, IRS2, MROH1, PDE4DIP, STX3, GPRIN3, GAPVD1, NUB1, LUC7L2, TATDN2, GPN2, RNMT, HNRNPA2B1, TMEM132D, JPH2, TIMM10B, ARHGAP1, JCAD, NSD2, HPS5, COL11A1, GATAD2B, TMEM107, RAG1, MID1,
OTOA, OPA1, SF3A3, PRDM10, MAP2K1, ZPLD1, SRPK1, TVP23C, TMEM43, MAPKAPK3, INSIG2, GHR, NTRK2, ZSCAN2, IL12B, TRIM27, LNP1, CLLU1, ZSCAN5A, ARL17A
